Gene list: Pili Torti
Species: Homo sapiens
Database: Enrichr library DisGeNET
Set type: genes associated with a disease
Resource: https://www.disgenet.org

Genes (10):
CDH3, NECTIN1, PEX1, LMNA, NECTIN4, PEX6, KRT85, BCS1L, HR, WRN
